Cell type: Proliferating cell, Buccal mucosal epithelium
Species: Mus musculus
Database: CellMarker 2.0
Papers: Quantitative clonal analysis and single cell transcriptomics reveal division kinetics, hierarchy and fate of oral epithelial progenitor cells. Cell stem cell 2019 (PMID 30472156)
Tissue: Buccal mucosal epithelium
Condition: normal

Marker genes (1):
- Mki67 (antigen identified by monoclonal antibody Ki 67): reported as Ki67; experiment (PMID 30472156)
